Gene list: Periventricular Nodular Heterotopia
Species: Homo sapiens
Database: Enrichr library GeDiPNet 2023
Set type: genes associated with a disease
Resource: http://gedipnet.bicnirrh.res.in/

Genes (19):
FLNA, ERMARD, NEDD4L, CSF1R, SLC25A24, ARFGEF2, TMTC3, MAP1B, ANKRD11, KAT6B, MAN1B1, ZSWIM6, DHCR7, FMR1, DCHS1, FAT4, ARF1, C2CD3, RTTN
